Microryzomys minutus: curated Gene Ontology annotations
Source: UniProt-GOA
Evidence codes: ISS sequence or structural similarity

mitochondrial inner membrane (cellular component, GO:0005743)
- MT-CYB (Cytochrome b): located in, ISS
